Organism: Rattus norvegicus
Source: miRDB v6.0
Method: targets predicted by MirTarget, scored from 50 to 100; a score above 80 is most likely real

Predicted targets, score 80 to 90 (17):
Arel1, Cbx7, Hoxd13, Cdc50a, Ing5, Mb21d2, Lamc2, Mapk10, Sos2, C1h11orf58, Plag1, Inip, Sqstm1, Calcrl, Siah1, Cldn23, Arhgef9

Predicted targets, score 90 to 100 (5):
Fhdc1, Dcaf7, Gba2, Spata7, Erbb4

microRNA: rno-miR-193a-3p
